Organism: Homo sapiens
Source: Gene Ontology annotations
Aspect: biological process
Evidence codes: IBA biological aspect of ancestor; IDA direct assay; IEA electronic annotation; ISS sequence or structural similarity; TAS traceable author statement

Genes annotated directly (8):
- OCA2 (OCA2 melanosomal transmembrane protein): involved in, IBA
- TYR (tyrosinase): involved in, IDA PMID:8126111; IBA; IEA
- ASIP (agouti signaling protein): involved in, ISS; IEA
- CITED1 (Cbp/p300 interacting transactivator with ED-rich tail 1): involved in, ISS; IEA
- TRPC1 (transient receptor potential cation channel subfamily C member 1): involved in, IDA PMID:8126111
- MC1R (melanocortin 1 receptor): involved in, IBA
- DCT (dopachrome tautomerase): involved in, IEA
- TYRP1 (tyrosinase related protein 1): involved in, TAS; IEA

Further genes annotated to more specific terms (1):
SLC45A2

GO term: melanin biosynthetic process
The chemical reactions and pathways resulting in the formation of melanins, pigments largely of animal origin. High molecular weight polymers of indole quinone, they are irregular polymeric structures and are divided into three groups: allomelanins in the plant kingdom and eumelanins and phaeomelanins in the animal kingdom.
Identifier: GO:0042438
Synonyms: melanin anabolism; melanin biosynthesis; melanin formation; melanin synthesis
Parent terms: is a melanin metabolic process; is a secondary metabolite biosynthetic process; is a pigment biosynthetic process; is a phenol-containing compound biosynthetic process
Child terms with annotated genes: melanin biosynthetic process from tyrosine (4)
